Organism: Homo sapiens
Source: MSigDB 2026.2.Hs, Human Phenotype Ontology

Members (159):
SEMA3E, CDC42BPB, WBP4, RNU5B-1, TBX1, RNU4-2, COL2A1, MAP2K1, MED16, ARVCF, JMJD1C, KMT2D, SRRM2, PTPRF, CEP295, BMP4, DPYD, PLAGL1, CRKL, PIK3CA, AMOTL1, FIG4, KDM6A, COL3A1, MGAT2,
RBM10, FN1, CACHD1, UFD1, HNRNPH1, RECQL, TRIP12, MAN2C1, SMARCD1, RDH11, SMAD4, HDAC8, JKAMP, CEP152, BORCS8, PLK4, PHIP, SLC32A1, OTUD5, FGD1, PCNT, KAT6A, NAV3, TWIST1, ATR,
EP300, CREBBP, WDR4, CENPE, SIN3A, DOCK7, WWOX, HYAL2, NR2F1, MAP2K2, TPRKB, PIGA, ZSCAN10, BCR, TMEM94, HBA2, NIN, ZMYM2, COX7B, PGBD5, EFTUD2, PGAP3, KCTD1, SLC35C1, HBA1,
AHDC1, NSMCE2, PIGL, SMOC1, PLXNA1, CDH11, SPEN, CUL4B, RBBP8, BICRA, KRAS, FGFR2, CAPRIN1, ERI1, GJA1, COMT, CDC6, GRIA3, ZFX, POLR3A, ZEB2, ELN, HIRA, RERE, SMG9,
MAPRE2, HCCS, TRAIP, DNA2, PIGB, WSB2, PIGY, SMS, RREB1, SETBP1, ATRIP, CEP63, B4GALT7, NDUFB11, PRR12, MLXIPL, HIVEP2, DHCR24, EHMT1, UFC1, ZNF407, GP1BB, LAS1L, EIF2S3, RAC1,
NUP85, VPS53, POR, KMT2C, EBF3, CPAP, BRAF, CNTNAP2, HYMAI, SCARF2, TBL1XR1, MAPK1, HRAS, IL1RAPL1, ABHD5, ESCO2, PHF6, NOTCH2, CHD7, KMT2B, SLC26A2, PIGQ, GPC3, NSD2, PGM2L1,
BUB1, MED25, UGDH, SEC24C, FLI1, HS2ST1, WARS1, VPS13B, HMX1

Set: HP_ABNORMAL_EARLOBE_MORPHOLOGY
Abnormal earlobe morphology. An abnormality of the lobule of pinna. [https://orcid.org/0000-0002-0736-9199]
Exact source: HP:0000363
